Organism: Caenorhabditis elegans
Source: WormBase anatomy annotations

Genes expressed here (3):
- elt-6 (Transcription factor elt-6): WBPaper00004833
- egl-18 (Putative transcription factor egl-18): WBPaper00004833
- hcp-3 (Histone H3-like centromeric protein hcp-3): uncertain, WBPaper00005281

Structure: ABalppaappa
embryonic cell
Identifier: WBbt:0006293
Parent terms: is a apoptotic cell; is a embryonic cell
